# urotensin II receptor activity

Organism: Xenopus tropicalis
Source: Gene Ontology annotations
Aspect: molecular function
Evidence codes: IBA biological aspect of ancestor; IEA electronic annotation

Combining with urotensin II to initiate a change in cell activity.

Genes annotated directly (1):
- gpr84 (G protein-coupled receptor 84): enables, IBA

Genes annotated directly: enables, IEA; IBA (4):
- uts2r (urotensin 2 receptor)
- uts2rl (urotensin 2 receptor-like)
- uts2rl2 (urotensin-2 receptor-like 2)
- uts2rl3 (urotensin-2 receptor-like 3)

Identifier: GO:0001604
Parent terms: is a G protein-coupled peptide receptor activity
